Organism: Saccharomyces cerevisiae S288C
Source: Gene Ontology annotations
Aspect: cellular component
Evidence codes: IBA biological aspect of ancestor; IDA direct assay; IEA electronic annotation; IMP mutant phenotype; IPI physical interaction

Genes annotated directly (16):
- ACT1 (actin): part of, IPI with INO80 PMID:10952318; IPI PMID:24034245; IPI with INO80 PMID:24034245
- ARP4 (Arp4p): part of, IPI with INO80 PMID:10952318; IPI PMID:24034245; IPI with INO80 PMID:24034245; IEA
- ARP5 (actin-related protein ARP5): part of, IDA PMID:12887900; IMP PMID:12887900; IDA PMID:15525518; IPI PMID:24034245; 3 more
- ARP8 (Arp8p): part of, IPI with INO80 PMID:10952318; IPI PMID:24034245; IPI with INO80 PMID:24034245; IBA
- IES1 (Ies1p): part of, IDA PMID:12887900; IPI PMID:24034245; IPI with INO80 PMID:24034245; IEA; 1 more
- IES2 (Ies2p): part of, IPI PMID:24034245; IPI with INO80 PMID:24034245; IEA; IBA
- IES3 (Ies3p): part of, IDA PMID:12887900; IPI PMID:24034245; IPI with INO80 PMID:24034245
- IES4 (Ies4p): part of, IDA PMID:17693258; IPI PMID:24034245; IPI with INO80 PMID:24034245
- IES5 (Ies5p): part of, IPI PMID:24034245; IPI with INO80 PMID:24034245; IEA
- IES6 (Ies6p): part of, IPI PMID:24034245; IPI with INO80 PMID:24034245; IEA; IBA
- INO80: part of, IDA PMID:10361278; IPI PMID:24034245; IEA; IBA
- NHP10 (Nhp10p): part of, IDA PMID:12887900; IPI PMID:24034245; IPI with INO80 PMID:24034245
- RVB1 (RuvB family ATP-dependent DNA helicase pontin): part of, IPI with INO80 PMID:10952318; IPI PMID:24034245; IPI with INO80 PMID:24034245; IBA; 1 more
- RVB2 (RuvB family ATP-dependent DNA helicase reptin): part of, IPI with INO80 PMID:10952318; IPI PMID:24034245; IPI with INO80 PMID:24034245; IBA; 1 more
- SAS5 (Sas5p): part of, IBA
- TAF14 (TATA-binding protein-associated factor TAF14): part of, IDA PMID:12887900; IPI PMID:24034245; IPI with INO80 PMID:24034245; IBA

GO term: Ino80 complex
A multisubunit protein complex that contains the Ino80p ATPase; exhibits chromatin remodeling activity.
Identifier: GO:0031011
Synonyms: INO80 chromatin remodeling complex
Parent terms: is a INO80-type complex; part of nuclear chromosome
